GO term: integrin alpha1-beta1 complex
Species: Sus scrofa
Database: Gene Ontology annotations
Description: An integrin complex that comprises one alpha1 subunit and one beta1 subunit.
Identifier: GO:0034665
Synonyms: alpha1-beta1 integrin complex; VLA-1 complex
Parent terms: is a integrin complex
Aspect: cellular component
Evidence codes: IBA biological aspect of ancestor; IEA electronic annotation

Genes annotated directly (2):
- ITGB1 (integrin subunit beta 1): part of, IEA
- ITGA1 (integrin subunit alpha 1): part of, IBA; IEA
